MP_THIN_STRIA_VASCULARIS
Mus musculus, MSigDB 2026.2.Mm, Mammalian Phenotype Ontology

reduced thickness of the stratified, secretory epithelium which lines the upper part of the cochlear spiral ligament and maintains potassium ion homeostasis in the endolymph

Exact source: MP:0004364

Members (10):
- Ednrb (endothelin receptor type B)
- Hgf (hepatocyte growth factor)
- Kcnq1 (potassium voltage-gated channel, subfamily Q, member 1)
- Kit (Kit proto-oncogene receptor tyrosine kinase)
- Marveld2 (MARVEL (membrane-associating) domain containing 2)
- Mitf (melanogenesis associated transcription factor)
- Myo7a (myosin VIIA)
- S1pr2 (sphingosine-1-phosphate receptor 2)
- Slc26a4 (solute carrier family 26, member 4)
- Sod1 (superoxide dismutase 1, soluble)
